HOXA1 (homeobox A1)
Homo sapiens, ChEA3 tissue library, innate immunity

Content: genes co-expressed with the factor in samples of this tissue

Co-expressed genes (299):
LRTM2, YBX1P8, CMTM1, PRAME, ALOX5AP, OR2D3, ALG1L13P, CTSW, TRBVB, PTPN7, NFATC3, DUXAP9, FCRLB, CFAP58, XKRX, ZNF804A, FCF1P7, KCTD13, RAC2, MTND6P4, KRT80, HAX1, ARAP3, OR2AG1, MB,
CASS4, OGG1, STAC2, SSC5D, TUBB4BP2, FRG2HP, TRERF1, CTD-3214H19.12, SPATA31C2, DUSP7, AC021106.1, UBE2V1, RPL23A, DOCK5, GATA2, CMC1, ARMH1, ERCC1, RP11-241I20.1, NDUFA5P10, GTSF1, SLC17A7, RPL36AP51, PTX4, OR9N1P,
CTC-471F3.5, SPDYE6, HMGA1, SPDYE16, RACK1, STK38L, RASGRF1, LOXHD1, TNFSF14, AL365181.1, KICS2, NMS, PMS2P10, KRT78, PSMB2, MT-ND1, RP11-651P23.4, GJB6, RP11-137L10.5, RP11-622J9.1, RP3-378P9.2, RP11-220I1.4, RP11-182E14.1, SLC25A39P1, NDUFB9,
OR6C72P, C22orf42, CH17-124M20.1, MTATP6P1, ISX, RP11-328P23.2, CSH1, MTND6P9, RP11-123K3.4, RP11-583F24.6, APOC4-APOC2, AC004383.3, ERG, RP11-403D15.1, TGFB1, SLC10A7, SPRY2, CDK15, EIF3FP1, CCL1, RP11-451M19.2, DBF4P1, CKS1BP3, RFLNB, RP11-760D2.10,
RP11-471B18.1, RNF225, MPZ, RP11-591L14.1, RPL7P16, CTD-2666L21.3, KCNH4, ZNF384, RP11-346C16.1, SPRYD7, RPL37, TMEM69, BRPF1, RPL10AP3, CTD-2575K13.6, RARG, RP1-272E8.2, RPL23AP95, CTB-75G16.1, SLC12A6, RPL39P38, CEP85, RP11-255I10.1, EBP, GFY,
AC007969.4, SP1, OR4A16, RP11-466H18.1, MLXIPL, SLC25A40, TRBV13, PTP4A3, RP11-410L14.1, ZNF576, MT-CYB, SRCAP, RP11-299H22.3, HNRNPA1P36, RP11-497K15.1, RPS24P18, ZYX, LAT, TOMM22P5, RP3-455J7.3, AC074117.13, ZMYND8, IGLV3-24, IGLVI-70, DUXAP8,
NDUFA12, RP11-487I5.4, FOSL1P1, NPM1P22, RPS26P13, RPLP0P7, GFOD1, POLR2J3, RP11-96L14.7, EGR2, RP5-966M1.7, TRAV35, SLC25A1P3, RP1-102E24.1, SMPD4P2, PDP2, RP11-365F18.1, SLC35F2, RP4-597J3.1, RP11-554D14.4, SH3BGRL3, RPS15AP12, PHLDA1, RPL21P42, NBEAP3,
TBL2, LRRC28, AC024082.4, PAQR5, RPL35AP19, RP11-206F17.2, ERICH4, SRP72, CTA-440B3.1, AC006116.14, TRIB1, RP11-677N16.1, NDFIP2, RPS15AP11, CTD-3105H18.5, RP11-259F16.3, AC018463.5, CTD-2012J19.2, PLEKHF1, SPCS2P3, RP4-717I23.2, AC004057.1, FBXL13, IGSF10, EVI2B,
RPS17, RP11-448N11.2, RP11-546B8.1, RP11-423H2.1, RPL9P5, RPSAP24, DAP, ITGA6, C3P1, NME2P1, RP11-267M23.6, MEF2D, SELENON, OST4, MTND2P28, ATP5MK, NDUFA7, RPS4X, AC079354.6, TRBV10-3, OR2T35, AC079781.7, RTL3, RPL21P111, RP13-235E23.1,
LL22NC03-80A10.6, RPL37A, MRPL45, RPL5P28, AC008280.3, RP11-54O7.10, RP11-496H15.2, SLCO4C1, RP11-234A1.1, EXOSC5, CTA-246H3.11, OTUD7B, CTA-242H14.1, AC093142.2, RP11-321E2.9, AC005480.1, ZBTB9, RPS3, LSM3P3, TMC6, RP11-24H1.1, RPS15AP40, CREB3L2, MTND1P6, RP11-30K9.7,
RP1-15D7.1, GAPDHP19, RP11-586D5.3, RP3-466I7.1, AC022153.1, RP11-300D11.3, RP11-146E13.5, TMEM216, AC016691.2, RPS8P10, RP11-141C7.5, ITGAL, AC005229.7, AC010894.4, RPS6KA1, TTLL3, RP11-941H19.2, RP11-156F23.2, CXCR6, RP11-618K16.4, RP11-445P17.5, RPL18AP16, NCOR1P2, RPL18AP8, BTF3P14,
RP11-366M4.17, RPL23AP83, CARD8, PPP1R14BP5, RPS10P21, RP11-11C20.1, RP11-301A5.2, CTD-2530H12.5, RP11-415K20.1, PHB2P1, RP11-510I21.1, RP11-45P15.2, RPS10P27, RP11-693J15.3, RPSAP46, AC084290.2, RPL27, AC139712.2, CTC-512J14.1, SZRD1, TRBV12-5, RPS18P13, UQCRH, OCSTAMP
